# GOBP_ADENYLATE_CYCLASE_INHIBITING_ADRENERGIC_RECEPTOR_SIGNALING_PATHWAY

Organism: Homo sapiens
Source: MSigDB 2026.2.Hs, GO biological process

adenylate cyclase-inhibiting adrenergic receptor signaling pathway

Members (8):
- ADRA2B (adrenoceptor alpha 2B)
- RGS2 (regulator of G protein signaling 2)
- ADRB2 (adrenoceptor beta 2)
- ADRA2A (adrenoceptor alpha 2A)
- MIR30E (microRNA 30e)
- MIR133A1 (microRNA 133a-1)
- ADRA2C (adrenoceptor alpha 2C)
- ADRB3 (adrenoceptor beta 3)

Exact source: GO:0071881
